U12-type precatalytic spliceosome
Bos taurus, Gene Ontology annotations

A spliceosomal complex that is formed by the recruitment of the preassembled U4atac/U6atac.U5 tri-snRNP to the U12-type prespliceosome. Although all 5 snRNPs are present, the precatalytic spliceosome is catalytically inactive. The precatalytic spliceosome includes many proteins in addition to those found in the U11, U12 and U4atac/U6atac.U5 snRNPs.

Identifier: GO:0071016
Synonyms: minor precatalytic spliceosome
Parent terms: is a U12-type spliceosomal complex; is a precatalytic spliceosome
Aspect: cellular component
Evidence codes: IEA electronic annotation

Genes annotated directly: part of, IEA (17):
PRPF31, SF3B3, CENATAC, SNRPD2, SCNM1, SNRPB, SF3B5, SNRNP35, SF3B2, DDX23, PDCD7, SNRNP40, SNRNP200, SNRNP48, SART1, EFTUD2, PRPF4
